Pallister-Killian syndrome
Homo sapiens, DisGeNET, all sources

UMLS: C0265449
Class: Disease or Syndrome

Score 0.1 to 0.3 (1):
- IGHV1-12 (immunoglobulin heavy variable 1-12 (pseudogene))

Score below 0.1, mostly text-mined (11):
- HTC2 (hypertrichosis 2 (generalized, congenital))
- ARAF (A-Raf proto-oncogene, serine/threonine kinase)
- IGFBP2 (insulin like growth factor binding protein 2)
- LBR (lamin B receptor)
- LDHB (lactate dehydrogenase B)
- MEIS2 (Meis homeobox 2)
- UQCRB (ubiquinol-cytochrome c reductase binding protein)
- ZFPM2 (zinc finger protein, FOG family member 2)
- NECAP1 (NECAP endocytosis associated 1)
- COPS7A (COP9 signalosome subunit 7A)
- MIR1244-1 (microRNA 1244-1)
